Gene set: hsa-miR-618
Species: Homo sapiens
Database: Harmonizome dataset TargetScan Predicted Conserved microRNA Targets
Description: microRNA 618. microRNAs (miRNAs) are short (20-24 nt) non-coding RNAs that are involved in post-transcriptional regulation of gene expression in multicellular organisms by affecting both the stability and translation of mRNAs. miRNAs are transcribed by RNA polymerase II as part of capped and polyadenylated primary transcripts (pri-miRNAs) that can be either protein-coding or non-coding. The primary transcript is cleaved by the Drosha ribonuclease III enzyme to produce an approximately 70-nt stem-loop precursor miRNA (pre-miRNA), which is further cleaved by the cytoplasmic Dicer ribonuclease to generate the mature miRNA and antisense miRNA star (miRNA*) products. The mature miRNA is incorporated into a RNA-induced silencing complex (RISC), which recognizes target mRNAs through imperfect base pairing with the miRNA and most commonly results in translational inhibition or destabilization of the target mRNA. The RefSeq represents the predicted microRNA stem-loop. [provided by RefSeq, Sep 2009] (NCBI Entrez Gene Database, 693203)
Link: http://www.targetscan.org/cgi-bin/targetscan/vert_70/targetscan.cgi?mirg=hsa-miR-618
Set type: microRNA
Association: target gene-microRNA associations predicted using conserved miRNA seed sequences
Measurement: association by computational motif search

Genes (189):
ZNF532, CBX8, UFD1, USP46, ZXDC, ATP11B, XIAP, KLF9, SRSF10, HOXB3, ARPP21, TMEM98, JAZF1, PMEPA1, PLEKHB2, FHOD3, KDM4C, RCC1, PDCD1LG2, HOXC9, MEX3A, DENND5A, GCNT1, EIF4A2, NUP160,
USP37, YTHDC1, THBS1, SLC35F5, KLHL1, KLF12, ELOC, SCUBE2, PRDM12, IQSEC3, SPOCK2, DEUP1, TRPC5OS, CNTNAP2, ID2, TGFB2, ZNF652, SYAP1, HNRNPA2B1, GPM6A, BEND4, ANOS1, RAB1A, HCFC2, NOVA1,
USP6, GLIS2, TENM1, CRKL, PURA, SALL1, USP32, YIPF6, FGF9, SFMBT2, STIM2, SLC39A10, HELZ, RBM18, RAP1GDS1, ARHGAP39, BAZ2B, TLK2, AFDN, GPR85, RBM14-RBM4, RBM4, SCAI, GNG2, RAX,
EDEM1, ZNF207, KIAA1549, DNMT3B, TAF5L, NCOR1, PRPF3, DHRS3, CSRNP2, GIPC2, DNER, RBMS1, HYCC1, GJA3, DNAJC21, SCAMP5, NTM, PCSK6, SOST, FGFRL1, CELF6, SIPA1L3, ATRX, IL13, PLEKHA2,
CSK, CKB, PSTPIP2, MSX2, IQSEC1, ZNF664, PDE7B, NTN1, JMY, STC1, TMEM135, USP7, MAOB, HDAC4, CAPRIN1, GABRA4, FGF13, NFYB, PPIA, NATD1, CEP63, SLC26A9, SIAH2, DMXL2, ATXN10,
SPATS2L, SPATA18, SMG1, GNPNAT1, RASAL2, DLC1, NDP, UNC13C, AFF3, GNPTAB, SLC39A14, SP8, ANKRD13A, FREM2, GALNT17, SSTR1, ARHGEF26, ACVR2B, ST8SIA4, MEGF9, PACSIN1, R3HDM2, NR2F2, ALAD, SLC25A25,
ENPP1, MID1, MEX3C, NEXMIF, TMEM178B, TNPO2, DHX33, CTNNB1, RAD23B, FLI1, MSI1, PIGK, SLITRK4, MAP3K1, SOX4, STX6, TRA2B, MAFG, CNBP, SBNO1, PCDH11Y, CHM, ZNF148, CELF4, ANKRD12,
ANAPC16, CAMK2D, ZXDB, TET1, MBNL1, KLF3, HIPK1, ZNF280B, PDK3, MAF, FOXP2, SCRT1, SH3TC2, SETD7
